Organism: Homo sapiens
Source: Enrichr library DisGeNET
Set type: genes associated with a disease
Resource: https://www.disgenet.org

Genes (467):
F2RL3 PAWR BAAT PPP6R2 GRP IFNG DUSP3 NFE2 DLD PLAUR ACAT1 WNK1 ATN1 CHI3L1 TFPI MIR223 RELB PRH1 ADRB2 MIR608 MBL2 CRK NR4A2 TRPV5 CD3D
DEFB4A FAS FCAR S100A8 HSPD1 ITGB4 POLDIP2 MBL3P MAPK3 P2RX7 CTSB UBAC1 G6PD CHIT1 DDT TRBV20OR9-2 PPARG IFNA2 PLA2G6 GIT2 GH1 SLC7A2 PSME3 MAP3K8 SENP6
NOD2 AHSA1 CETP SOCS3 TRIM69 CDK9 CCL4 MT-ND1 TOLLIP MFGE8 MPZ HIF1A IL27 MPHOSPH6 IL33 LTA TREML1 MIR122 VDR MAT1A TMSB4X BBC3 TNF MIR193B STK38
CXCL12 SLC5A4 IRAK3 IL17D VLDLR SSTR1 ICAM1 FPR2 ATXN7 BPI AFA PDCD1 LNCR1 RPL9 LY96 CTH FOSB ESM1 CSRP3 CSF3 FERMT3 NHS HSPE1 F11 CASP1
ISYNA1 SAA@ CXCL2 CCN1 MIR155 CFB SST SFRP1 BCL2 C5AR1 MCL1 EIF3B DYM IL12RB1 CXCR2 MPO PNPLA2 NR1H3 PLEC CASP9 MIR15A CBLL2 IFI27 C5 ADORA2A
IL22 MPST ITGB1 DDAH2 SEMA6A PAGR1 CD86 LCN2 MASP2 MYLK AOAH MIR4772 MVK STAT3 EDA APC MAP1LC3B LARP1BP2 CD80 CD14 TIMP1 ASS1 ARHGEF7 CASP12 TREM1
RIMS2 CD177 MIR150 FCGR1A ANGPT1 CRP HSPA12B CRADD NCR3LG1 SMOX WNT5A ACE PFKFB3 CCN2 SETMAR PRKN KCNJ8 TLR1 TM7SF2 JUNB GDE1 IFN1@ CCNA2 MT-CO2 ADAM17
IRGM GAPDH TNFRSF1A TNFRSF13B IRAK1 MAPKAP1 NLRP1 MIR146A POMC FASLG EDN1 PPM1D S100A1 C5AR2 HMGA1 AIMP2 SMPD1 SERPING1 REL RETN CRH NFE2L2 ATF3 ST11 PPARGC1A
IL4 FUT1 DECR1 HP FCGR3A SULT1E1 NOS3 RELA ADAR ADAMTS13 JUND PPP3CA GEM ITGB2 CBS MIF SAMD9 NR1I3 AGER COX8A F7 SLC39A8 ATG16L1 TNIP1 SEA
KLF2 CSF2 APRT CALCA CXCL8 CYBB MMP8 KAT5 BLVRA CFH ABCC8 GABPA PROC BTK RTL1 TAT MAPK1 MMP13 TNPO1 FCN1 IL10 RNF19A FOS HPRT1 G6PC3
GRAP2 SAA1 ALB CCL2 NLRP3 IL6 ANGPT2 AGT CALML3 ROS1 TLR5 NFKB1 MMP1 TRAF6 FBXO32 RPTOR MMP16 HPSE DEFB4B ALOX5 ISG20 GORASP1 S100A9 IL18 F2R
MARCO TNFRSF13C AGTR2 KAT8 IL1RN FOXD3 MYDGF UROD BRCA1 LEP DUSP1 TGFBI PIK3CB APOB MTOR FBXO3 RMDN2 MMP2 RAG1 PTGS2 TOP2A FER PDCD4 SIRT1 AK2
IL1B S1PR3 SLC9A6 HMOX1 PNOC RNU6-392P IL23A C3AR1 PLA2G2A PARP1 CD40LG AMPD1 SIRT3 AVP CLEC7A IRAK4 IL1A CX3CR1 TNIP3 HSPA14 PROCR TIRAP TLR8 VWF ITGAL
FCN2 F5 MAP2K3 SERPINE1 RPL4 SUFU SELP ASCC1 SCN1A PIK3CD MICU1 TICAM1 RMDN3 SIRT6 GALNS ACOD1 HSP90B2P PLA2G4A GAST RCAN1 KEAP1 SYT1 F8 SYBU NOS1
RPS6KB1 ELANE PPP1R1A PTX3 IL2RA HRG TRPM4 FCGR2A UGT1A1 ABCC11 TLR4 IL19 NAMPT NQO1 JUN CCR2 UCP2 SFTPD CD40 GRPR CARS1 NTS PIK3CA TEK CASP3
IL2 MYD88 FASN CADM1 CAV1 MIR483 TLR9 LIPT1 GZMB MAPK14 MIF-AS1 KIR3DL1 ITGAM AAK1 ACE2 LAMP1 SYNCRIP SSRP1 SELENOP SIGLEC9 LOC100505909 ITGA3 F2 NDUFA2 TFAM
MTTP PWAR4 SLC52A2 SELE GRK5 FCGR3B LBP THBD CXCR4 SERPINF1 LTBR MSN ADAM10 CAMP NOS2 FOXP3 ADORA2B AQP5 HLA-B CD163 HMGB1 MMP3 PC PRH2 IL7
PLAT IL17A TAGAP TLR7 CYP2C8 NR3C1 PLG CRISPLD2 PWAR1 MOK VEGFA PIK3CG CREBBP TGFB1 CLOCK PLA2G1B GNE HSH2D NCF1 AQP1 RMDN1 MEFV PTK2B TLR3 MIR21
NR1I2 MUL1 NOX1 S100B RAB11A F3 MMP9 DCP1B HSPA4 THPO CIRBP ADM GJA4 COTL1 CCL1 MIR216A TLR2

Gene list: Septicemia
